# valine-tRNA ligase activity

Organism: Xenopus laevis
Source: Gene Ontology annotations
Aspect: molecular function
Evidence codes: IEA electronic annotation

Catalysis of the reaction: L-valine + ATP + tRNA(Val) = L-valyl-tRNA(Val) + AMP + diphosphate + 2 H+.

Genes annotated directly (2):
- vars1.S (valyl-tRNA synthetase 1 S homeolog): enables, IEA
- vars2.L (valyl-tRNA synthetase 2, mitochondrial L homeolog): enables, IEA

Identifier: GO:0004832
Synonyms: valyl-tRNA synthetase activity
Parent terms: is a aminoacyl-tRNA ligase activity
